Organism: Homo sapiens
Source: Gene Ontology annotations
Aspect: biological process
Evidence codes: IMP mutant phenotype

Genes annotated directly (1):
- TRPV3 (transient receptor potential cation channel subfamily V member 3): involved in, IMP PMID:21593771

GO term: negative regulation of hair cycle
Any process that stops, prevents, or reduces the frequency, rate or extent of the cyclical phases of growth (anagen), regression (catagen), quiescence (telogen), and shedding (exogen) in the life of a hair.
Identifier: GO:0042636
Synonyms: down regulation of hair cycle; down-regulation of hair cycle; downregulation of hair cycle
Parent terms: is a regulation of hair cycle; is a negative regulation of multicellular organismal process
Regulates: negatively regulates hair cycle
